Organism: Homo sapiens
Source: GenCC gene-disease validity submissions

Genes (1):
- LAMP3 (lysosome associated membrane protein 3): strong (autosomal recessive, ClinGen) PMID:25613900 PMID:32150563

Disease: inherited interstitial lung disease
Identifier: MONDO:0031199
